Organism: Candida tropicalis MYA-3404
Source: Gene Ontology annotations
Aspect: molecular function
Evidence codes: IEA electronic annotation

Genes annotated directly: enables, IEA (42):
- KAR4 (Kar4p)
- CTRG_03048
- CTRG_04705
- RSM22 (mitochondrial 37S ribosomal protein RSM22)
- MET1 (uroporphyrinogen-III C-methyltransferase)
- CTRG_04416
- ERG6 (sterol 24-C-methyltransferase)
- ADAEC (Adaecp)
- CTRG_04483 (uncharacterized protein)
- SPB1 (27S pre-rRNA (guanosine2922-2'-O)-methyltransferase)
- CTRG_00396 (tRNA (cytosine-5-)-methyltransferase)
- CTRG_03036 (uncharacterized protein)
- HMT1
- ABP140 (Abp140p)
- CTRG_05542 (diphthine methyl ester synthase)
- CTRG_02921 (uncharacterized protein)
- SET1
- CTRG_01959 (uncharacterized protein)
- SET2
- CTRG_01801 (tRNA (guanine(9)-N(1))-methyltransferase)
- MTS1 (Mts1p)
- CTRG_01011 (tRNA:m4X modification enzyme)
- CTRG_01720
- RRP8 (25S rRNA (adenine645-N1)-methyltransferase)
- CTRG_01627 (uncharacterized protein)
- CTRG_05527 (diphthine methyl ester synthase)
- CTRG_03035
- CTRG_00452
- CTM1 (cytochrome c lysine N-methyltransferase)
- NOP1
- CTRG_02524 (tRNA (guanine-N2-)-methyltransferase)
- CTRG_04906
- CTRG_04828 (uncharacterized protein)
- NEP1
- COQ5
- CTRG_05839
- CTRG_01256 (mRNA (N6-adenosine)-methyltransferase)
- CTRG_05604
- ADE8 (phosphoribosylglycinamide formyltransferase)
- BUD23 (18S rRNA (guanine1575-N7)-methyltransferase)
- TRM9 (tRNA (carboxymethyluridine(34)-5-O)-methyltransferase)
- CTRG_00381 (rRNA (cytosine-C5-)-methyltransferase)

Further genes annotated to more specific terms (22):
ABD1, CDC21, CHO2, COQ3, CRG1, CTRG_00317, CTRG_00379, CTRG_00433, CTRG_00733, CTRG_01418, CTRG_02976, CTRG_02977, CTRG_03756, CTRG_04975, DIM1, DOT1, MET6, OPI3, RMT2, SAM4, TRM12, TRM2

GO term: methyltransferase activity
Catalysis of the transfer of a methyl group to an acceptor molecule.
Identifier: GO:0008168
Parent terms: is a transferase activity, transferring one-carbon groups
Child terms with annotated genes: C-methyltransferase activity (3); N-methyltransferase activity (10); O-methyltransferase activity (3); S-methyltransferase activity (3); RNA methyltransferase activity (9); protein methyltransferase activity (9); S-adenosylmethionine-dependent methyltransferase activity (21); 5,10-methylenetetrahydrofolate-dependent methyltransferase activity (1)
